GO term: G protein-coupled GABA receptor complex
Species: Macaca mulatta
Database: Gene Ontology annotations
Description: A protein complex which is capable of G protein-coupled GABA receptor activity. In human, it is usually a heterodimer composed of GABA-B receptor subunits 1 and 2.
Identifier: GO:1902712
Synonyms: G-protein coupled GABA receptor complex
Parent terms: is a G protein-coupled receptor dimeric complex; is a GABA receptor complex
Aspect: cellular component
Evidence codes: IEA electronic annotation

Genes annotated directly (2):
- GABBR1 (gamma-aminobutyric acid type B receptor subunit 1): part of, IEA
- GABBR2 (gamma-aminobutyric acid type B receptor subunit 2): part of, IEA
